# protein aggregate center assembly

Organism: Schizosaccharomyces pombe
Source: Gene Ontology annotations
Aspect: biological process
Evidence codes: IMP mutant phenotype

The reversible aggregation of misfolded proteins and chaperones, formed to shield thermosensitive proteins from degradation until conditions allow disaggregation and refolding.

Genes annotated directly (1):
- mas5 (DNAJ domain-containing protein Mas5): involved in, IMP (happens during cellular response to heat) PMID:33225241

Identifier: GO:0140454
Synonyms: protein aggregate center formation; protein aggregate centre assembly
Parent terms: is a cellular component assembly
